Set: patella
Species: Homo sapiens
Database: Harmonizome dataset GeneRIF Biological Term Annotations
Set type: biological term
Association: gene-biological term associations from literature-supported statements describing functions of genes
Measurement: association by literature curation

Genes (7):
ALAD CRP LMX1B NOS3 SOX9 TBX4 VDR
